Metabolism: lipid: phospholipid
Caenorhabditis elegans, WormCat

Genes (58):
pitp-1 T09B9.3 scrm-8 tat-6 mboa-4 ckb-2 tat-4 ckb-3 pmt-1 Y53G8B.2 strt-10 pcyt-2.1 T12B3.3 eppl-1 cka-2 cdgs-1 T22G5.1 acl-3 pmt-2 acl-6 gpdh-2 pgk-1 scrm-3 scrm-5 acl-13
ept-1 acl-12 mboa-3 tat-2 ckb-1 tat-5 scrm-4 scrm-7 Y40C5A.4 psd-1 acl-9 ZC155.4 acl-11 cka-1 hpo-28 Y18H1A.11 tat-3 ckc-1 cept-1 ckb-4 mboa-7 scrm-1 gpdh-1 scrm-2 F28H7.8
pcyt-2.2 ctg-2 cept-2 pcyt-1 tat-1 mboa-6 scrm-6 lpin-1
